FARSB
Homo sapiens, miEAA, miRTarBase mature

microRNAs (14):
- hsa-miR-100-5p
- hsa-miR-122b-5p
- hsa-miR-1270
- hsa-miR-193b-3p
- hsa-miR-3681-5p
- hsa-miR-4683
- hsa-miR-4727-3p
- hsa-miR-4735-5p
- hsa-miR-4775
- hsa-miR-590-3p
- hsa-miR-6083
- hsa-miR-620
- hsa-miR-6849-5p
- hsa-miR-744-5p
